# Bunion

Organism: Homo sapiens
Source: Enrichr library DisGeNET
Set type: genes associated with a disease
Resource: https://www.disgenet.org

Genes (31):
ACVR1 ATL3 B3GALT6 BAZ1B BMP2 BMPR1B CLIP2 COL1A1 COL5A1 COL5A2 DYRK1A ELN FGFR2 FHL1 GDF5 GTF2I GTF2IRD1 HOXD13 LIMK1 MLXIPL NONO RBBP8 RFC2 SCARF2 SF3B4
SLC16A2 SLC29A3 TBL2 TNF TP63 TWIST1
